Organism: Homo sapiens
Source: Enrichr library Orphanet Augmented 2021
Set type: genes associated with a disease
Resource: http://www.orphadata.org/

Genes (105):
ABI2, ADCYAP1R1, ADGRB3, AMER2, ANKS1B, ASTN1, ATCAY, ATP2B3, BSN, C11orf87, CA10, CADM2, CAMK2A, CDKL5, CDR1, CELF4, CELF5, CLVS2, CNTN2, DCLK1, DNM1, DPP6, EFR3B, ELAVL3, ERC2,
FAXC, FMN2, FRMPD4, FRRS1L, GABBR2, GABRA1, GABRG2, GAD2, GAP43, GFAP, GRIA1, GRIA2, GRIA4, GRIK2, GRM1, GRM3, GRM5, HTR5A, INSYN1, KCNC1, KCNJ9, KCTD16, KIF1B, LRRC4C, LRRTM3,
LSAMP, MAGI2, MAP1B, MAP2, MAPT, MECP2, MMD2, NALCN, NALF1, NCAN, NDRG4, NEGR1, NFASC, NMNAT2, NOVA1, NPAS3, NRXN1, NRXN3, NSG2, NTNG1, NTRK3, OPCML, PAK3, PCDH9, PEX5L,
PNMA2, PPFIA2, RIMS1, RIMS2, SCD5, SCN2A, SCN3B, SCRT1, SLC1A2, SLC24A2, SLC6A17, SLC7A14, SLITRK1, SNAP25, SNAP91, SPHKAP, SRRM4, ST8SIA3, STMN4, STXBP1, SYNPR, SYT14, SYT16, TCEAL6, TMEM130,
TNR, TRPM3, TTC7B, TTLL7, UNC79

Gene list: Atypical Rett syndrome ORPHA:3095
